PHF15
Homo sapiens, miEAA, NPInter mature

microRNAs (10):
hsa-miR-128-3p, hsa-miR-365a-3p, hsa-miR-3681-3p, hsa-miR-27b-3p, hsa-miR-4327, hsa-miR-501-3p, hsa-miR-27a-3p, hsa-miR-1289, hsa-miR-365b-3p, hsa-miR-216a-3p
